Congenital Muscular Dystrophy (Disorder)
Homo sapiens, Harmonizome dataset DisGeNET Gene-Disease Associations

Link: https://www.disgenet.org/browser/0/1/0/C0699743
Set type: disease
Association: gene-disease associations curated from genetic association studies
Measurement: genetic association by data aggregation from genome-wide association and other genetic association studies

Genes (52):
ACTA1, ADGRG1, AGK, ANO5, B3GALNT2, BGN, CAPN3, CHKA, CHKB, CNTNAP1, COL12A1, COL6A1, COL6A2, COL6A3, CRPPA, DAG1, DMD, DOK7, DPM1, DTNA, EYS, FKBP14, FKRP, FKTN, GMPPB,
GOSR2, HRAS, INPP5K, ITGA7, LAMA2, LARGE1, LMNA, MSTO1, MYH7, POMGNT1, POMK, POMT1, POMT2, PTRH2, RYR1, SELENON, SGCD, SMN1, SMN2, SYNE1, SYNE2, TGFB1, TIMP1, TNNT2, TRAPPC11,
TTN, XRCC6
